# ZNF263 (zinc finger protein 263) (part 4 of 5)

Organism: Homo sapiens
Source: TFLink, small- and large-scale evidence

Targets, continued:
PHACTR2, PHACTR3, PHACTR4, PHAF1, PHAX, PHB1, PHB2, PHC2, PHC3, PHETA2, PHF1, PHF12, PHF13, PHF14, PHF19, PHF2, PHF20, PHF20L1, PHF21A, PHF21B, PHF23, PHF24, PHF3, PHF5A, PHF6,
PHF8, PHGDH, PHGR1, PHIP, PHKA1, PHKB, PHKG1, PHKG2, PHLDA2, PHLDA3, PHLDB1, PHLDB2, PHLDB3, PHLPP1, PHOSPHO1, PHOSPHO2, PHPT1, PHRF1, PHTF1, PHTF2, PHYH, PHYHD1, PHYHIP, PHYHIPL, PHYKPL,
PI16, PI4K2A, PI4K2B, PI4KA, PI4KB, PIANP, PIAS1, PIAS3, PIAS4, PIBF1, PICALM, PICK1, PID1, PIDD1, PIERCE1, PIERCE2, PIEZO1, PIEZO2, PIF1, PIGA, PIGB, PIGBOS1, PIGC, PIGF, PIGG,
PIGK, PIGL, PIGM, PIGN, PIGO, PIGP, PIGQ, PIGR, PIGS, PIGT, PIGU, PIGV, PIGW, PIGY, PIGZ, PIH1D1, PIH1D2, PIK3AP1, PIK3C2A, PIK3C2B, PIK3C3, PIK3CA, PIK3CB, PIK3CD, PIK3IP1,
PIK3R1, PIK3R2, PIK3R3, PIK3R4, PIK3R5, PIKFYVE, PILRA, PILRB, PIM1, PIM2, PIM3, PIMREG, PIN1, PIN4, PINK1, PINLYP, PINX1, PIP4K2A, PIP4K2B, PIP4K2C, PIP4P1, PIP4P2, PIP5K1A, PIP5K1B, PIP5K1C,
PIP5KL1, PIPOX, PIR, PISD, PITHD1, PITPNA, PITPNB, PITPNC1, PITPNM1, PITPNM2, PITPNM3, PITRM1, PITX1, PITX2, PITX3, PIWIL1, PIWIL4, PJA1, PJA2, PJVK, PKD1, PKD1L2, PKD2, PKD2L2, PKDCC,
PKHD1L1, PKIA, PKIB, PKIG, PKM, PKMYT1, PKN1, PKN2, PKN3, PKNOX1, PKNOX2, PKP2, PKP3, PKP4, PLA1A, PLA2G12A, PLA2G15, PLA2G2A, PLA2G2D, PLA2G2E, PLA2G3, PLA2G4A, PLA2G4B, PLA2G4C, PLA2G4D,
PLA2G6, PLA2G7, PLAA, PLAAT3, PLAAT4, PLAC1, PLAC8, PLAC9, PLAG1, PLAGL1, PLAGL2, PLAT, PLAU, PLAUR, PLB1, PLBD1, PLBD2, PLCB1, PLCB2, PLCB3, PLCB4, PLCD1, PLCD3, PLCD4, PLCG1,
PLCG2, PLCH1, PLCH2, PLCL2, PLCXD1, PLCXD2, PLCXD3, PLCZ1, PLD1, PLD2, PLD3, PLD4, PLD5, PLD6, PLEC, PLEK, PLEK2, PLEKHA1, PLEKHA2, PLEKHA3, PLEKHA4, PLEKHA5, PLEKHA6, PLEKHA7, PLEKHA8,
PLEKHB1, PLEKHB2, PLEKHF1, PLEKHF2, PLEKHG1, PLEKHG2, PLEKHG3, PLEKHG4, PLEKHG4B, PLEKHG5, PLEKHG6, PLEKHH1, PLEKHH2, PLEKHH3, PLEKHJ1, PLEKHM1, PLEKHM3, PLEKHN1, PLEKHO1, PLEKHO2, PLGRKT, PLIN1, PLIN2, PLIN3, PLIN5,
PLK1, PLK2, PLK3, PLK4, PLLP, PLOD1, PLOD2, PLOD3, PLP2, PLPBP, PLPP1, PLPP2, PLPP3, PLPP4, PLPP5, PLPP6, PLPP7, PLPPR1, PLPPR2, PLPPR3, PLPPR4, PLPPR5, PLRG1, PLS1, PLS3,
PLSCR1, PLSCR2, PLSCR3, PLSCR4, PLTP, PLVAP, PLXDC1, PLXDC2, PLXNA1, PLXNA2, PLXNA4, PLXNB1, PLXNB2, PLXNB3, PLXNC1, PLXND1, PM20D2, PMAIP1, PMEL, PMF1, PMFBP1, PML, PMM1, PMM2, PMP22,
PMPCA, PMPCB, PMS1, PMS2, PMVK, PNCK, PNISR, PNKD, PNKP, PNLDC1, PNMA1, PNMA2, PNMA8A, PNMA8B, PNMT, PNN, PNO1, PNP, PNPLA2, PNPLA3, PNPLA4, PNPLA5, PNPLA6, PNPLA7, PNPLA8,
PNPO, PNPT1, PNRC1, PNRC2, POC1A, POC1B, POC1B-GALNT4, POC5, PODNL1, PODXL, PODXL2, POFUT1, POFUT2, POFUT3, POFUT4, POGK, POGLUT2, POGLUT3, POGZ, POLA1, POLA2, POLB, POLD1, POLD2, POLD3,
POLD4, POLDIP2, POLDIP3, POLE, POLE2, POLE3, POLE4, POLG, POLG2, POLH, POLI, POLK, POLL, POLM, POLN, POLR1A, POLR1B, POLR1C, POLR1D, POLR1E, POLR1F, POLR1G, POLR1H, POLR2A, POLR2B,
POLR2C, POLR2D, POLR2E, POLR2F, POLR2G, POLR2H, POLR2I, POLR2J3, POLR2K, POLR2L, POLR2M, POLR3A, POLR3B, POLR3C, POLR3D, POLR3E, POLR3F, POLR3G, POLR3GL, POLR3H, POLR3K, POLRMT, POM121, POM121C, POM121L2,
POMC, POMGNT1, POMGNT2, POMK, POMP, POMT1, POMT2, PON2, PON3, POP1, POP4, POP5, POP7, POPDC1, POPDC3, POR, PORCN, POT1, POU2AF1, POU2AF3, POU2F1, POU2F2, POU2F3, POU3F1, POU3F2,
POU3F3, POU4F1, POU4F2, POU6F1, POU6F2, PPA1, PPA2, PPAN, PPARA, PPARD, PPARG, PPARGC1B, PPAT, PPCDC, PPCS, PPDPF, PPDPFL, PPEF1, PPEF2, PPFIA1, PPFIA2, PPFIA3, PPFIA4, PPFIBP1, PPFIBP2,
PPHLN1, PPIA, PPIB, PPIC, PPID, PPIE, PPIF, PPIG, PPIH, PPIL1, PPIL2, PPIL3, PPIL4, PPIL6, PPIP5K2, PPL, PPM1A, PPM1B, PPM1D, PPM1E, PPM1F, PPM1G, PPM1H, PPM1J, PPM1K,
PPM1L, PPM1M, PPM1N, PPME1, PPOX, PPP1CA, PPP1CB, PPP1CC, PPP1R10, PPP1R11, PPP1R12A, PPP1R12B, PPP1R12C, PPP1R13B, PPP1R13L, PPP1R14A, PPP1R14B, PPP1R14C, PPP1R15A, PPP1R15B, PPP1R16A, PPP1R16B, PPP1R17, PPP1R18, PPP1R1A,
PPP1R1B, PPP1R2, PPP1R21, PPP1R26, PPP1R27, PPP1R35, PPP1R37, PPP1R3B, PPP1R3C, PPP1R3D, PPP1R3E, PPP1R3F, PPP1R3G, PPP1R42, PPP1R7, PPP1R8, PPP1R9A, PPP1R9B, PPP2CA, PPP2CB, PPP2R1A, PPP2R1B, PPP2R2B, PPP2R2C, PPP2R2D,
PPP2R3A, PPP2R3B, PPP2R3C, PPP2R5A, PPP2R5B, PPP2R5C, PPP2R5D, PPP2R5E, PPP3CA, PPP3CC, PPP3R1, PPP4C, PPP4R1, PPP4R2, PPP4R3A, PPP4R4, PPP5C, PPP5D1P, PPP6C, PPP6R1, PPP6R2, PPP6R3, PPRC1, PPT1, PPT2,
PPTC7, PPWD1, PPY, PQBP1, PRAC1, PRAC2, PRADC1, PRAF2, PRAG1, PRAM1, PRAME, PRAP1, PRB2, PRC1, PRCC, PRCD, PRCP, PRDM1, PRDM10, PRDM11, PRDM12, PRDM13, PRDM15, PRDM16, PRDM2,
PRDM4, PRDM5, PRDM6, PRDM8, PRDM9, PRDX1, PRDX2, PRDX3, PRDX4, PRDX5, PRDX6, PREB, PRELID1, PRELID2, PRELID3A, PRELP, PREP, PREPL, PREX1, PRF1, PRH1, PRICKLE1, PRICKLE2, PRICKLE3, PRICKLE4,
PRIM1, PRIM2, PRIMA1, PRIMPOL, PRKAA1, PRKAA2, PRKAB1, PRKAB2, PRKACA, PRKACB, PRKAG2, PRKAG3, PRKAR1A, PRKAR1B, PRKAR2A, PRKAR2B, PRKCA, PRKCB, PRKCD, PRKCE, PRKCI, PRKCQ, PRKCSH, PRKCZ, PRKD1,
PRKD2, PRKD3, PRKDC, PRKG1, PRKG2, PRKN, PRKRA, PRKRIP1, PRLH, PRLHR, PRLR, PRM3, PRMT1, PRMT2, PRMT2IP, PRMT3, PRMT5, PRMT6, PRMT7, PRMT9, PRNP, PROB1, PROC, PROCA1, PROCR,
PROK1, PROK2, PROKR1, PROM2, PROP1, PRORP, PROS1, PROSER1, PROSER2, PROSER3, PROX1, PROZ, PRP4K, PRPF18, PRPF19, PRPF3, PRPF31, PRPF38A, PRPF38B, PRPF39, PRPF4, PRPF40A, PRPF40B, PRPF6, PRPF8,
PRPH, PRPS1, PRPS2, PRPSAP1, PRPSAP2, PRR11, PRR12, PRR13, PRR14, PRR14L, PRR15, PRR15L, PRR16, PRR19, PRR22, PRR23A, PRR25, PRR29, PRR3, PRR34, PRR35, PRR36, PRR4, PRR5, PRR5-ARHGAP8,
PRR5L, PRR7, PRRC2A, PRRC2B, PRRC2C, PRRG2, PRRG4, PRRT1, PRRT2, PRRT3, PRRT4, PRRX1, PRSS1, PRSS12, PRSS16, PRSS2, PRSS21, PRSS22, PRSS23, PRSS33, PRSS35, PRSS38, PRSS45P, PRSS48, PRSS50,
PRSS51, PRSS54, PRSS55, PRSS57, PRSS8, PRTFDC1, PRTG, PRTN3, PRUNE1, PRUNE2, PRXL2A, PRXL2B, PRXL2C, PSAP, PSAT1, PSCA, PSD, PSD2, PSD3, PSD4, PSEN1, PSEN2, PSENEN, PSG4, PSG6,
PSG9, PSIP1, PSKH2, PSMA1, PSMA2, PSMA3, PSMA4, PSMA5, PSMA7, PSMB1, PSMB10, PSMB11, PSMB2, PSMB3, PSMB4, PSMB5, PSMB6, PSMB7, PSMB8, PSMB9, PSMC1, PSMC2, PSMC3, PSMC3IP, PSMC4,
PSMC5, PSMC6, PSMD1, PSMD10, PSMD11, PSMD12, PSMD13, PSMD14, PSMD2, PSMD3, PSMD4, PSMD5, PSMD6, PSMD7, PSMD8, PSMD9, PSME1, PSME2, PSME3, PSME3IP1, PSME4, PSMF1, PSMG1, PSMG2, PSMG3,
PSMG4, PSORS1C1, PSORS1C2, PSPC1, PSPH, PSPN, PSRC1, PSTK, PSTPIP1, PSTPIP2, PTAFR, PTAR1, PTBP1, PTBP2, PTBP3, PTCD1, PTCD2, PTCD3, PTCH1, PTCH2, PTCHD1, PTCHD4, PTCRA, PTDSS1, PTDSS2,
PTEN, PTER, PTF1A, PTGDS, PTGER1, PTGER2, PTGER3, PTGER4, PTGES, PTGES2, PTGES3, PTGES3L, PTGFRN, PTGIR, PTGIS, PTGR1, PTGR2, PTGR3, PTGS1, PTGS2, PTH1R, PTH2, PTHLH, PTK2, PTK2B,
PTK6, PTK7, PTMA, PTMS, PTN, PTOV1, PTP4A1, PTP4A2, PTP4A3, PTPA, PTPDC1, PTPMT1, PTPN1, PTPN11, PTPN12, PTPN13, PTPN14, PTPN18, PTPN2, PTPN21, PTPN22, PTPN23, PTPN3, PTPN4, PTPN5,
PTPN6, PTPN7, PTPN9, PTPRA, PTPRB, PTPRCAP, PTPRD, PTPRE, PTPRF, PTPRG, PTPRH, PTPRJ, PTPRK, PTPRM, PTPRN, PTPRN2, PTPRO, PTPRQ, PTPRR, PTPRS, PTPRT, PTPRU, PTPRZ1, PTRH1, PTRH2,
PTRHD1, PTS, PTTG1IP, PTX4, PUDP, PUF60, PUM1, PUM2, PUM3, PURA, PURB, PURG, PUS1, PUS10, PUS7, PUS7L, PUSL1, PVALB, PVALEF, PVR, PWP1, PWWP2A, PWWP2B, PWWP3A, PXDC1,
PXDN, PXDNL, PXK, PXMP2, PXMP4, PXN, PXT1, PXYLP1, PYCARD, PYCR1, PYCR2, PYCR3, PYDC1, PYGB, PYGL, PYGM, PYGO2, PYM1, PYROXD1, PYROXD2, PYURF, PYY, QDPR, QKI, QPCT,
QPCTL, QRFP, QRFPR, QRICH1, QRSL1, QSER1, QSOX1, QSOX2, QTGAL, QTMAN, QTRT1, QTRT2, R3HCC1, R3HCC1L, R3HDM1, R3HDM2, R3HDM4, RAB10, RAB11A, RAB11B, RAB11FIP1, RAB11FIP2, RAB11FIP3, RAB11FIP4, RAB11FIP5,
RAB12, RAB13, RAB14, RAB15, RAB17, RAB18, RAB19, RAB1A, RAB1B, RAB20, RAB21, RAB22A, RAB23, RAB24, RAB25, RAB26, RAB27A, RAB27B, RAB28, RAB29, RAB2A, RAB2B, RAB30, RAB31, RAB32,
RAB33A, RAB33B, RAB34, RAB35, RAB36, RAB38, RAB39A, RAB39B, RAB3A, RAB3B, RAB3C, RAB3D, RAB3GAP2, RAB3IL1, RAB3IP, RAB40A, RAB40B, RAB40C, RAB41, RAB42, RAB44, RAB4A, RAB5A, RAB5C, RAB5IF,
RAB6A, RAB6B, RAB6C, RAB7A, RAB8A, RAB8B, RAB9A, RAB9B, RABAC1, RABEP1, RABEP2, RABEPK, RABGAP1, RABGAP1L, RABGEF1, RABGGTA, RABGGTB, RABIF, RABL2B, RABL3, RABL6, RAC1, RAC2, RAC3, RACGAP1,
RACK1, RAD1, RAD17, RAD18, RAD21L1, RAD23A, RAD23B, RAD50, RAD51, RAD51AP1, RAD51AP2, RAD51B, RAD51C, RAD51D, RAD52, RAD54B, RAD54L, RAD54L2, RAD9A, RAD9B, RADIL, RADX, RAE1, RAET1G, RAET1L,
RAF1, RAG1, RAG2, RAI1, RAI14, RALA, RALB, RALBP1, RALGAPA1, RALGAPA2, RALGAPB, RALGDS, RALGPS1, RALY, RALYL, RAMAC, RAMP1, RAMP3, RAN, RANBP1, RANBP10, RANBP2, RANBP3, RANBP6, RANBP9,
RANGAP1, RANGRF, RAP1A, RAP1B, RAP1GAP, RAP1GAP2, RAP1GDS1, RAP2A, RAP2B, RAP2C, RAPGEF1, RAPGEF2, RAPGEF3, RAPGEF4, RAPGEF5, RAPGEF6, RAPGEFL1, RAPH1, RAPSN, RARA, RARB, RARG, RARRES2, RARS1, RARS2,
RASA1, RASA2, RASA3, RASAL1, RASAL2, RASD1, RASD2, RASEF, RASGEF1A, RASGEF1B, RASGEF1C, RASGRF1, RASGRF2, RASGRP1, RASGRP2, RASGRP3, RASGRP4, RASIP1, RASL10B, RASL11A, RASL11B, RASSF1, RASSF10, RASSF2, RASSF3,
RASSF4, RASSF5, RASSF6, RASSF7, RASSF8, RASSF9, RAVER1, RAVER2, RAX, RAX2, RB1, RB1CC1, RBAK, RBAK-RBAKDN, RBBP4, RBBP5, RBBP7, RBBP8, RBBP8NL, RBBP9, RBCK1, RBFA, RBFOX1, RBFOX2, RBFOX3,
RBIS, RBKS, RBL1, RBL2, RBM11, RBM12, RBM12B, RBM14, RBM15, RBM15B, RBM17, RBM18, RBM19, RBM20, RBM22, RBM23, RBM24, RBM25, RBM26, RBM27, RBM28, RBM3, RBM33, RBM34, RBM38,
RBM39, RBM4, RBM41, RBM42, RBM43, RBM44, RBM45, RBM46, RBM47, RBM48, RBM4B, RBM5, RBM6, RBM7, RBM8A, RBMS1, RBMS2, RBMS3, RBMX, RBMX2, RBMXL1, RBP1, RBP3, RBP5, RBP7,
RBPJ, RBPJL, RBPMS, RBSN, RBX1, RC3H1, RC3H2, RCAN1, RCAN2, RCAN3, RCBTB1, RCBTB2, RCC1, RCC1L, RCC2, RCCD1, RCE1, RCHY1, RCL1, RCN1, RCN2, RCN3, RCOR1, RCOR2, RCOR3,
RCSD1, RCVRN, RD3, RD3L, RDH10, RDH11, RDH13, RDH14, RDH5, RDM1, RDX, REC114, REC8, RECQL, RECQL4, RECQL5, REDIC1, REEP2, REEP3, REEP4, REEP5, REEP6, REL, RELA, RELB,
RELCH, RELL1, RELL2, RELN, RELT, RENBP, REPIN1, REPS1, RER1, RERE, RESF1, RESP18, REST, RET, RETN, RETNLB, RETREG1, RETREG2, RETREG3, RETSAT, REV1, REV3L, REX1BD, REXO1, REXO2,
REXO4, REXO5, RFC1, RFC2, RFC3, RFC4, RFC5, RFESD, RFFL, RFK, RFLNA, RFNG, RFPL2, RFPL3S, RFT1, RFTN1, RFWD3, RFX1, RFX2, RFX3, RFX4, RFX5, RFX6, RFX7, RFXANK,
RGCC, RGL1, RGL2, RGL3, RGMA, RGMB, RGP1, RGR, RGS10, RGS12, RGS13, RGS14, RGS16, RGS17, RGS2, RGS20, RGS22, RGS3, RGS5, RGS6, RGS7, RGS7BP, RGS8, RGS9, RGS9BP,
RGSL1, RHBDD1, RHBDD2, RHBDD3, RHBDF1, RHBDF2, RHBDL1, RHBDL2, RHBDL3, RHBG, RHCE, RHEB, RHEBL1, RHEX, RHNO1, RHOA, RHOB, RHOBTB1, RHOBTB2, RHOBTB3, RHOC, RHOD, RHOF, RHOG, RHOH,
RHOJ, RHOQ, RHOT1, RHOT2, RHOU, RHOV, RHPN1, RHPN2, RIBC1, RIBC2, RIC1, RIC3, RIC8A, RIC8B, RICTOR, RIDA, RIF1, RIGI, RIIAD1, RILP, RILPL1, RILPL2, RIMBP2, RIMKLA, RIMKLB,
RIMOC1, RIMS1, RIMS2, RIMS3, RIMS4, RIN1, RIN3, RING1, RINL, RINT1, RIOK1, RIOK2, RIOK3, RIOX2, RIPK1, RIPK2, RIPK3, RIPOR1, RIPOR2, RIPOR3, RIPPLY1, RIPPLY2, RIPPLY3, RIT1, RITA1,
RLBP1, RLF, RLIG1, RLIM, RMC1, RMDN1, RMDN2, RMDN3, RMI1, RMI2, RMND1, RMND5B, RNASE11, RNASE4, RNASE7, RNASEH1, RNASEH2A, RNASEH2B, RNASEH2C, RNASEK, RNASEK-C17orf49, RNASEL, RNASET2, RND1, RND2,
RND3, RNF10, RNF11, RNF111, RNF112, RNF113A, RNF115, RNF121, RNF122, RNF123, RNF125, RNF126, RNF13, RNF130, RNF135, RNF138, RNF139, RNF14, RNF141, RNF144A, RNF144B, RNF145, RNF146, RNF149, RNF150,
RNF151, RNF152, RNF157, RNF166, RNF167, RNF168, RNF17, RNF170, RNF175, RNF181, RNF182, RNF185, RNF187, RNF19A, RNF19B, RNF2, RNF20, RNF207, RNF208, RNF212B, RNF213, RNF214, RNF215, RNF216, RNF217,
RNF220, RNF223, RNF224, RNF225, RNF227, RNF25, RNF31, RNF32, RNF34, RNF38, RNF39, RNF4, RNF40, RNF41, RNF43, RNF44, RNF5, RNF6, RNF7, RNF8, RNFT1, RNFT2, RNGTT, RNH1, RNLS,
RNMT, RNPEP, RNPEPL1, RNPS1, RO60, ROBO2, ROBO3, ROCK1, ROCK2, ROGDI, ROM1, ROMO1, ROPN1L, ROR1, ROR2, RORB, RORC, RP1L1, RP9, RPA1, RPA2, RPA3, RPAIN, RPAP1, RPAP2,
RPAP3, RPEL1, RPF2, RPGR, RPGRIP1, RPGRIP1L, RPH3A, RPH3AL, RPIA, RPL10, RPL10A, RPL11, RPL12, RPL13, RPL13A, RPL14, RPL15, RPL17, RPL17-C18orf32, RPL18, RPL18A, RPL19, RPL21, RPL22, RPL22L1,
RPL23, RPL23A, RPL24, RPL26, RPL26L1, RPL27, RPL27A, RPL28, RPL29, RPL3, RPL32, RPL34, RPL35, RPL35A, RPL36, RPL36A, RPL36A-HNRNPH2, RPL36AL, RPL37, RPL37A, RPL38, RPL39, RPL3L, RPL4, RPL41,
RPL5, RPL6, RPL7, RPL7A, RPL7L1, RPL8, RPL9, RPLP0, RPLP1, RPLP2, RPN1, RPN2, RPP14, RPP21, RPP25, RPP25L, RPP30, RPP38, RPP40, RPRD1A, RPRD1B, RPRD2, RPRM, RPRML, RPS10,
RPS10-NUDT3, RPS11, RPS12, RPS13, RPS14, RPS15, RPS15A, RPS16, RPS17, RPS18, RPS19, RPS19BP1, RPS2, RPS20, RPS21, RPS23, RPS24, RPS25, RPS26, RPS27, RPS27A, RPS27L, RPS28, RPS29, RPS3A,
RPS4X, RPS5, RPS6, RPS6KA1, RPS6KA2, RPS6KA3, RPS6KA4, RPS6KA5, RPS6KA6, RPS6KB1, RPS6KB2, RPS6KC1, RPS7, RPS8, RPS9, RPSA, RPTOR, RPUSD1, RPUSD3, RPUSD4, RRAD, RRAGA, RRAGB, RRAGC, RRAGD,
RRAS, RRAS2, RRBP1, RREB1, RRM1, RRM2, RRM2B, RRN3, RRP1, RRP12, RRP15, RRP1B, RRP36, RRP8, RRP9, RRS1, RSAD1, RSAD2, RSBN1, RSBN1L, RSF1, RSL1D1, RSL24D1, RSPH1, RSPH14,
RSPH3, RSPH4A, RSPH6A, RSPH9, RSPO1, RSPO2, RSPO3, RSPRY1, RSRC1, RSRC2, RSRP1, RSU1, RTBDN, RTCA, RTCB, RTEL1, RTEL1-TNFRSF6B, RTF1, RTF2, RTKN2, RTL10, RTL3, RTL5, RTL6, RTL8A,
RTL8B, RTL8C, RTN1, RTN2, RTN3, RTN4, RTN4IP1, RTN4R, RTN4RL1, RTN4RL2, RTP1, RTP3, RTRAF, RTTN, RUBCN, RUBCNL, RUFY1, RUFY2, RUFY3, RUFY4, RUNDC1, RUNDC3A, RUNDC3B, RUNX1, RUNX1T1,
RUNX2, RUNX3, RUSC1, RUSC2, RUVBL1, RUVBL2, RWDD1, RWDD2B, RWDD3, RWDD4, RXFP3, RXFP4, RXRA, RXRB, RXRG, RXYLT1, RYBP, RYK, RYR1, RYR2, RYR3, S100A1, S100A10, S100A11, S100A13,
S100A14, S100A16, S100A2, S100A3, S100A5, S100A6, S100A7P3, S100A8, S100P, S1PR1, S1PR2, S1PR4, S1PR5, SAA1, SAAL1, SAC3D1, SACK1A, SACK1B, SACK1C, SACK1D, SACK1E, SACK1F, SACK1G, SACK1H, SACM1L,
SAE1, SAFB, SAFB2, SALL1, SALL2, SALL3, SAMD10, SAMD11, SAMD12, SAMD13, SAMD14, SAMD3, SAMD4A, SAMD4B, SAMD5, SAMD9L, SAMHD1, SAMM50, SAMTOR, SANBR, SAP130, SAP18, SAP25, SAP30, SAP30BP,
SAP30L, SAPCD1, SAPCD2, SAR1A, SAR1B, SARAF, SARDH, SARM1, SARNP, SARS1, SARS2, SART1, SART3, SASH1, SASH3, SASS6, SAT1, SAT2, SATB1, SATB2, SATL1, SAV1, SAXO1, SAXO2, SAXO4,
SAXO5, SAXO6, SAYSD1, SBDS, SBF1, SBF2, SBK1, SBK2, SBK3, SBNO1, SBNO2, SBSN, SC5D, SCAF1, SCAF11, SCAF4, SCAF8, SCAI, SCAMP1, SCAMP2, SCAMP3, SCAMP4, SCAMP5, SCAND1, SCAND3,
SCAP, SCAPER, SCARA3, SCARA5, SCARB1, SCARB2, SCARF2, SCCPDH, SCD, SCD5, SCFD1, SCFD2, SCG2, SCG3, SCG5, SCGB1A1, SCGB2A1, SCGB2B2, SCGB3A1, SCGN, SCHIP1, SCIN, SCLT1, SCLY, SCMH1,
SCML2, SCN1A, SCN1B, SCN3A, SCN4A, SCN4B, SCN5A, SCN7A, SCN8A, SCN9A, SCNM1, SCNN1A, SCNN1B, SCNN1D, SCNN1G, SCO2, SCOC, SCPEP1, SCRIB, SCRN2, SCRN3, SCRT1, SCT, SCTR, SCUBE1,
SCUBE2, SCUBE3, SCYGR10, SCYL1, SCYL2, SCYL3, SDAD1, SDC1, SDC2, SDC3, SDC4, SDCBP, SDCBP2, SDCCAG8, SDE2, SDF2, SDF2L1, SDF4, SDHA, SDHAF1, SDHAF2, SDHAF3, SDHAF4, SDHB, SDHC,
SDHD, SDK1, SDK2, SDR16C5, SDR39U1, SDR9C7, SDS, SDSL, SEBOX, SEC11A, SEC11C, SEC13, SEC14L1, SEC14L2, SEC14L5, SEC16A, SEC16B, SEC22A, SEC22B, SEC22C, SEC23A, SEC23B, SEC23IP, SEC24A, SEC24B,
SEC24C, SEC24D, SEC31A, SEC31B, SEC61A1, SEC61B, SEC61G, SEC62, SEC63, SECISBP2, SECISBP2L, SECTM1, SEH1L, SEL1L, SEL1L2, SEL1L3, SELENBP1, SELENOF, SELENOH, SELENOI, SELENOK, SELENOM, SELENON, SELENOO, SELENOP,
SELENOS, SELENOT, SELENOV, SELL, SELPLG, SEM1, SEMA3B, SEMA3C, SEMA3D, SEMA3E, SEMA3F, SEMA3G, SEMA4A, SEMA4B, SEMA4C, SEMA4D, SEMA4F, SEMA4G, SEMA5A, SEMA5B, SEMA6A, SEMA6B, SEMA6C, SEMA6D, SEMA7A,
SENP1, SENP2, SENP3, SENP3-EIF4A1, SENP5, SENP6, SENP7, SENP8, SEPHS1, SEPSECS, SEPTIN1, SEPTIN10, SEPTIN11, SEPTIN2, SEPTIN3, SEPTIN4, SEPTIN5, SEPTIN6, SEPTIN7, SEPTIN8, SEPTIN9, SERAC1, SERBP1, SERF2, SERGEF,
SERHL2, SERINC1, SERINC3, SERINC4, SERINC5, SERP1, SERP2, SERPINA7, SERPINA9, SERPINB1, SERPINB6, SERPINB8, SERPINB9, SERPIND1, SERPINE1, SERPINE2, SERPINE3, SERPINF1, SERPINH1, SERPINI1, SERTAD1, SERTAD2, SERTAD3, SERTAD4, SERTM1,
SERTM2, SESN1, SESN2, SESN3, SESTD1, SET, SETBP1, SETD1A, SETD1B, SETD2, SETD3, SETD4, SETD5, SETD6, SETD7, SETD9, SETDB1, SETDB2, SETMAR, SETSIP, SETX, SEZ6, SEZ6L, SEZ6L2, SF1,
SF3A1, SF3A2, SF3A3, SF3B1, SF3B2, SF3B3, SF3B4, SF3B5, SF3B6, SFI1, SFMBT1, SFMBT2, SFN, SFPQ, SFR1, SFRP2, SFRP4, SFRP5, SFSWAP, SFT2D1, SFT2D2, SFT2D3, SFTA2, SFTA3, SFTPA2,
SFTPB, SFTPC, SFTPD, SFXN1, SFXN2, SFXN3, SFXN4, SFXN5, SGCA, SGCB, SGCD, SGCE, SGCG, SGCZ, SGF29, SGIP1, SGK1, SGK2, SGK3, SGMS1, SGMS2, SGO1, SGO2, SGPL1, SGPP1,
SGSH, SGSM1, SGSM2, SGSM3, SGTA, SGTB, SH2B1, SH2B2, SH2B3, SH2D2A, SH2D3A, SH2D3C, SH2D4B, SH2D5, SH2D6, SH2D7, SH3BGR, SH3BGRL2, SH3BP1, SH3BP2, SH3BP4, SH3BP5, SH3BP5L, SH3D19, SH3GL1,
SH3GL2, SH3GL3, SH3GLB1, SH3GLB2, SH3KBP1, SH3PXD2A, SH3PXD2B, SH3RF1, SH3RF2, SH3RF3, SH3TC1, SH3TC2, SH3YL1, SHANK1, SHANK2, SHARPIN, SHB, SHBG, SHC1, SHC2, SHC3, SHC4, SHCBP1L, SHD, SHF,
SHFL, SHH, SHISA2, SHISA3, SHISA4, SHISA5, SHISA7, SHISA8, SHISA9, SHISAL2A, SHISAL2B, SHKBP1, SHLD1, SHLD2, SHLD3, SHMT1, SHMT2, SHOC2, SHOX2, SHPK, SHPRH, SHROOM1, SHROOM3, SIAH1, SIAH2,
SIDT2, SIGIRR, SIGLEC10, SIGLEC12, SIGLEC6, SIGLEC8, SIGLEC9, SIGLECL1, SIGMAR1, SIK1, SIK2, SIK3, SIKE1, SIL1, SIM1, SIM2, SIN3A, SIN3B, SINHCAF, SIPA1, SIPA1L1, SIPA1L2, SIPA1L3, SIRAL1, SIRAL2,
SIRPA, SIRT1, SIRT2, SIRT3, SIRT5, SIRT6, SIRT7, SIVA1, SIX1, SIX2, SIX3, SIX4, SIX5, SIX6, SKA1, SKA2, SKA3, SKAP2, SKI, SKIC2, SKIC3, SKIC8, SKIDA1, SKIL, SKOR1,
SKOR2, SKP1, SKP2, SLAIN1, SLAIN2, SLAMF8, SLBP, SLC10A2, SLC10A3, SLC10A6, SLC10A7, SLC11A2, SLC12A1, SLC12A2, SLC12A4, SLC12A5, SLC12A7, SLC12A8, SLC12A9, SLC13A2, SLC13A3, SLC13A4, SLC13A5, SLC14A1, SLC14A2,
SLC15A1, SLC15A4, SLC16A1, SLC16A10, SLC16A13, SLC16A14, SLC16A2, SLC16A3, SLC16A5, SLC16A6, SLC16A7, SLC16A8, SLC17A3, SLC17A5, SLC17A7, SLC17A8, SLC18A1, SLC18A3, SLC18B1, SLC19A1, SLC19A2, SLC1A1, SLC1A3, SLC1A4, SLC1A5,
SLC1A6, SLC1A7, SLC20A1, SLC20A2, SLC22A11, SLC22A14, SLC22A15, SLC22A17, SLC22A23, SLC22A3, SLC22A4, SLC22A5, SLC22A6, SLC22A8, SLC23A1, SLC23A2, SLC24A1, SLC24A2, SLC24A3, SLC24A4, SLC25A1, SLC25A10, SLC25A11, SLC25A12, SLC25A13,
SLC25A14, SLC25A15, SLC25A16, SLC25A17, SLC25A19, SLC25A20, SLC25A21, SLC25A22, SLC25A23, SLC25A24, SLC25A25, SLC25A27, SLC25A28, SLC25A29, SLC25A3, SLC25A30, SLC25A31, SLC25A32, SLC25A33, SLC25A34, SLC25A35, SLC25A36, SLC25A37, SLC25A38, SLC25A39,
SLC25A4, SLC25A40, SLC25A41, SLC25A42, SLC25A43, SLC25A44, SLC25A45, SLC25A46, SLC25A47, SLC25A48, SLC25A5, SLC25A51, SLC25A53, SLC25A6, SLC26A1, SLC26A11, SLC26A2, SLC26A4, SLC26A5, SLC26A6, SLC27A1, SLC27A2, SLC27A3, SLC27A4, SLC27A5,
SLC27A6, SLC29A1, SLC29A2, SLC29A3, SLC29A4, SLC2A1, SLC2A11, SLC2A13, SLC2A2, SLC2A3, SLC2A4, SLC2A4RG, SLC2A6, SLC2A7, SLC2A8, SLC2A9, SLC30A1, SLC30A10, SLC30A2, SLC30A3, SLC30A4, SLC30A5, SLC30A6, SLC30A7, SLC30A9,
SLC31A1, SLC33A1, SLC33A2, SLC34A1, SLC34A3, SLC35A1, SLC35A2, SLC35A3, SLC35A4, SLC35A5, SLC35B1, SLC35B2, SLC35B3, SLC35B4, SLC35D1, SLC35D2, SLC35D3, SLC35D4, SLC35E1, SLC35E3, SLC35E4, SLC35F1, SLC35F2, SLC35F3, SLC35F5,
SLC35F6, SLC35G1, SLC35G2, SLC35G6, SLC36A1, SLC36A3, SLC36A4, SLC37A1, SLC37A2, SLC37A3, SLC38A1, SLC38A10, SLC38A12, SLC38A2, SLC38A3, SLC38A5, SLC38A6, SLC38A7, SLC38A8, SLC38A9, SLC39A1, SLC39A11, SLC39A13, SLC39A14, SLC39A2,
SLC39A3, SLC39A4, SLC39A5, SLC39A6, SLC39A7, SLC39A8, SLC3A2, SLC41A1, SLC41A2, SLC43A2, SLC43A3, SLC44A1, SLC44A2, SLC44A3, SLC44A4, SLC45A1, SLC45A2, SLC45A3, SLC45A4, SLC46A1, SLC46A2, SLC46A3, SLC47A1, SLC47A2, SLC48A1,
SLC49A3, SLC49A4, SLC4A1, SLC4A11, SLC4A1AP, SLC4A2, SLC4A3, SLC4A5, SLC4A7, SLC4A8, SLC4A9, SLC50A1, SLC52A2, SLC52A3, SLC5A11, SLC5A2, SLC5A3, SLC5A5, SLC5A6, SLC5A9, SLC60A1, SLC60A2, SLC61A1, SLC66A1, SLC66A1LP,
SLC66A2, SLC66A3, SLC67A1, SLC67A1-AS, SLC6A1, SLC6A12, SLC6A13, SLC6A15, SLC6A16, SLC6A17, SLC6A18, SLC6A19, SLC6A20, SLC6A3, SLC6A4, SLC6A5, SLC6A6, SLC6A7, SLC6A8, SLC6A9, SLC71A1, SLC71A3P, SLC75A1, SLC7A10, SLC7A11,
SLC7A2, SLC7A4, SLC7A5, SLC7A6, SLC7A6OS, SLC7A7, SLC7A8, SLC7A9, SLC8A2, SLC8A3, SLC8B1, SLC9A1, SLC9A2, SLC9A3, SLC9A4, SLC9A5, SLC9A6, SLC9A7, SLC9A8, SLC9A9, SLC9B1, SLC9B2, SLC9D1, SLCO1A2, SLCO2A1,
SLCO2B1, SLCO3A1, SLCO4A1, SLCO4C1, SLCO5A1, SLCO6A1, SLF1, SLF2, SLFN11, SLFN12, SLFN12L, SLFN5, SLFNL1, SLIRP, SLIRP-OT1, SLIT1, SLIT2, SLIT3, SLITRK2, SLK, SLTM, SLURP1, SLURP2, SLX4, SLX4IP,
SLX9, SMAD1, SMAD2, SMAD3, SMAD4, SMAD5, SMAD6, SMAD7, SMAGP, SMAP1, SMAP2, SMARCA2, SMARCA4, SMARCA5, SMARCAD1, SMARCB1, SMARCC1, SMARCC2, SMARCD1, SMARCD2, SMARCD3, SMARCE1, SMC1A, SMC1B, SMC2,
SMC3, SMC5, SMC6, SMCHD1, SMCO2, SMCO4, SMCR8, SMDT1, SMG1, SMG5, SMG6, SMG7, SMG8, SMG9, SMIM1, SMIM10, SMIM10L1, SMIM10L2A, SMIM10L2B, SMIM12, SMIM13, SMIM14, SMIM15, SMIM19, SMIM23,
SMIM24, SMIM26, SMIM28, SMIM29, SMIM3, SMIM30, SMIM32, SMIM33, SMIM35, SMIM36, SMIM38, SMIM39, SMIM43, SMIM5, SMIM8, SMIM9, SMKR1, SMNDC1, SMO, SMOC2, SMOX, SMPD1, SMPD2, SMPD3, SMPD4,
SMPDL3A, SMPDL3B, SMR3B, SMS, SMTN, SMTNL2, SMU1, SMUG1, SMURF1, SMURF2, SMYD1, SMYD2, SMYD3, SMYD4, SMYD5, SNAI1, SNAI2, SNAI3, SNAP23, SNAP25, SNAP29, SNAP47, SNAP91, SNAPC1, SNAPC2,
SNAPC3, SNAPC4, SNAPC5, SNAPIN, SNCA, SNCB, SNCG, SND1, SNED1, SNF8, SNIP1, SNPH, SNRK, SNRNP200, SNRNP25, SNRNP27, SNRNP35, SNRNP40, SNRNP48, SNRNP70, SNRPA, SNRPA1, SNRPB, SNRPB2, SNRPC,
SNRPD1, SNRPD2, SNRPD3, SNRPE, SNRPF, SNRPG, SNTB1, SNTB2, SNTG2, SNU13, SNUPN, SNW1, SNX1, SNX10, SNX11, SNX12, SNX13, SNX14, SNX15, SNX16, SNX17, SNX18, SNX19, SNX2, SNX21,
SNX22, SNX24, SNX25, SNX27, SNX29, SNX3, SNX30, SNX31, SNX32, SNX33, SNX4, SNX5, SNX6, SNX7, SNX8, SNX9, SOAT1, SOAT2, SOBP, SOCS1, SOCS2, SOCS3, SOCS4, SOCS5, SOCS6,
SOCS7, SOD1, SOD2, SOD3, SOFU1, SOHLH1, SOHLH2, SON, SORBS1, SORBS2, SORBS3, SORCS1, SORCS2, SORCS3, SORD, SORT1, SOS1, SOS2, SOST, SOWAHA, SOWAHC, SOWAHD, SOX11, SOX12, SOX13,
SOX15, SOX18, SOX2, SOX21, SOX3, SOX30, SOX5, SOX6, SOX7, SOX9, SP1, SP110, SP2, SP3, SP4, SP5, SP6, SP7, SP8, SP9, SPA17, SPAAR, SPACA5, SPACA6, SPACA9,
SPACDR, SPAG1, SPAG16, SPAG17, SPAG4, SPAG5, SPAG6, SPAG7, SPAG8, SPAG9, SPARC, SPAST, SPATA1, SPATA13, SPATA16, SPATA17, SPATA2, SPATA20, SPATA21, SPATA24, SPATA2L, SPATA32, SPATA33, SPATA4, SPATA46,
SPATA7, SPATA8, SPATA9, SPATC1L, SPATS1, SPATS2, SPATS2L, SPC25, SPCS1, SPCS2, SPCS3, SPDEF, SPDL1, SPDYC, SPDYE4, SPECC1, SPECC1L, SPEF1, SPEF2, SPEG, SPEM1, SPEN, SPESP1, SPG11, SPG21,
SPG7, SPHK1, SPHK2, SPI1, SPIB, SPICE1, SPIDR, SPIN1, SPIN2B, SPIN3, SPIN4, SPINDOC, SPINK2, SPINT1, SPINT2, SPIRE1, SPIRE2, SPMAP2, SPMIP1, SPMIP3, SPMIP4, SPMIP7, SPMIP8, SPN, SPNS1,
SPNS2, SPNS3, SPO11, SPOCD1, SPOCK1, SPOCK2, SPOCK3, SPON1, SPON2, SPOP, SPOPL, SPOUT1, SPP2, SPPL2A, SPPL2B, SPPL3, SPR, SPRED1, SPRED2, SPRED3, SPRING, SPRN, SPRR3, SPRTN, SPRY1
